Organism: Rattus norvegicus
Source: Alliance of Genome Resources disease annotations
Evidence codes: IEA electronic annotation

Associated genes (5):
- Lbx1 (ladybird homeobox 1): implicated via orthology, IEA based on LBX1 (Hsa)
- Myo1h (myosin IH): implicated via orthology, IEA based on MYO1H (Hsa)
- Bdnf (brain-derived neurotrophic factor): implicated via orthology, IEA based on BDNF (Hsa)
- Tlx3 (T-cell leukemia, homeobox 3): implicated via orthology, IEA based on Tlx3 (Mmu)
- Phox2b (paired-like homeobox 2b): implicated via orthology, IEA based on PHOX2B (Hsa), Phox2b (Mmu); IEA based on PHOX2B (Hsa)

Disease: congenital central hypoventilation syndrome
An autonomic nervous system disease characterized by reduced responsiveness of the respiratory center to carbon dioxide, diminished pupillary light responses, and other symptoms related to defects in the autonomic nervous system and that has material basis in most commonly heterozygous mutation in the PHOX2B gene on chromosome 4p13 and less frequently mutations in the RET, GDNF, EDN3, BDNF, or ASCL1 genes.
Identifier: DOID:0060731
Synonyms: CCHS; congenital central alveolar hypoventilation syndrome; congenital central hypoventilation; congenital failure of autonomic control; congenital Ondine curse; idiopathic congenital central alveolar hypoventilation
Parent terms: is a autosomal dominant disease; is a physical disorder; is a autonomic nervous system disease; is a syndrome; is a Hypoventilation; is a central sleep apnea
